Gene set: synthesisdependent
Species: Homo sapiens
Database: Harmonizome dataset GeneRIF Biological Term Annotations
Set type: biological term
Association: gene-biological term associations from literature-supported statements describing functions of genes
Measurement: association by literature curation

Genes (7):
BRCA1, CSF3, IL13, IL4, RBBP8, RECQL5, TNF
